Organism: Homo sapiens
Source: Rat Genome Database disease ontology annotations
Evidence codes: IAGP association of genotype and phenotype

Genes annotated directly (1):
- HCN1 (hyperpolarization activated cyclic nucleotide gated potassium channel 1): IAGP from ClinVar; IAGP from OMIM; IAGP from ClinVar PMID:24747641; 3 more

Disease: developmental and epileptic encephalopathy 24
A developmental and epileptic encephalopathy characterized by onset in infancy of refactory seizures, severely impaired global development, intellectual disability, and behavioral abnormalities that has material basis in heterozygous mutation in the HCN1 gene on chromosome 5p12.
Identifier: DOID:0080429
Synonyms: DEE24; early infantile epileptic encephalopathy 24; EIEE24
Parent terms: is a early infantile epileptic encephalopathy; is a autosomal dominant disease; is a developmental and epileptic encephalopathy
